# interleukin-1, type II, blocking receptor activity

Organism: Mus musculus
Source: Gene Ontology annotations
Aspect: molecular function
Evidence codes: IEA electronic annotation

Combining with interleukin-1 to initiate a change in cell activity by inhibiting the activity of type I interleukin receptors.

Genes annotated directly (2):
- Il1r2 (interleukin 1 receptor, type II): enables, IEA
- Il1rapl2 (interleukin 1 receptor accessory protein-like 2): enables, IEA

Identifier: GO:0004910
Synonyms: IL-1 type II, blocking binding; IL-1 type II, blocking receptor; interleukin-1 blocking receptor activity; interleukin-1 type II receptor activity
Parent terms: is a interleukin-1 receptor activity
